GIMAP2
Homo sapiens, miEAA, miRTarBase mature

microRNAs (2):
- hsa-miR-193b-3p
- hsa-miR-335-5p
